# MTERF2 (mitochondrial transcription termination factor 2)

Organism: Homo sapiens
Source: ChEA3 tissue library, colon
Content: genes co-expressed with the factor in samples of this tissue

Co-expressed genes (300):
ZNF324B, RBM14-RBM4, RP11-541E12.1, SUPT20HL2, AC037459.4, HIGD2B, SDR42E2, RPL37AP1, ADHFE1, EIF4BP9, CORO6, HAPLN2, RFESD, CIMIP2B, SPMAP2L, SHF, U91328.2, STYXL1, ADRB2, NKAPL, PMS2P2, TEC, RP11-195F19.5, ZNF235, UBE2F-SCLY,
PROCA1, STAG3L1, DEMA1, RP11-211N8.3, HPF1, KCTD7, ZNF528, WDR86, CYB5D2, RAP2CP1, SNAP47, RUFY1, FDXACB1, ZNF248, RP11-97C18.1, RIBC2, RP11-174O3.3, FMC1, ABHD17AP6, RP1-313L4.4, NLRP14, C5orf34, FAR2P3, CTD-2135J3.4, TMUB2,
NHEJ1, SH3BGR, RP11-846F4.6, FRG2C, RP11-729L2.2, ZBED8L, RP11-211G3.2, OSER1, RP11-290H9.2, LIN37, METTL1, RP11-209A2.1, C9orf43, PDHX, AC009487.6, HNRNPA1P36, ZBED8, KANSL1L, HOXA2, ZNF570, C2orf42, SPMIP6, AC069368.3, ITGB1BP2, NTMT1,
CHUK, FHL5, C16orf86, NGF, BEX4, H2BC20P, LINC02693, ADPRM, ABHD5, NUDT13, QRICH1, KCNAB3, CETN3, YPEL4, HELQ, WDR74, SYN3, ZKSCAN8P1, PRR3, LNP1, LIMS3, HES1, ELP6, SLU7, SLC25A41,
PNCK, BCL7B, RNF13, FHL3, RP11-452D2.2, MROH8, AC129778.2, RP11-89K11.1, EP400P1, PABPC5, DOLPP1, ZNF540, CTD-3092A11.1, DENND6A, C18ORF21, CCDC163, GASK1A, SKIC3, NUDT18, PANK2, COL24A1, UST, USP42, FAM76A, TMEM17,
ZNF595, ST20-MTHFS, ETV2, HNRNPKP4, NIPSNAP3B, RELL1, LYSMD4, IL23A, CCDC142, HSPB7, TGDS, RSRC2, PIAS3, TSSK6, RNFT1, CCNH, DNAAF19, POP4, CMC4, TMEM60, COL8A2, CLHC1, FOXO3B, AC006486.9, MTHFR,
COQ7, KMT5C, MRPL55, TPTE2P5, TMEM200B, PAOX, ZBTB16, GPRASP2, PMS2P1, ZNF343, TRADD, CTD-2554C21.1, RAB4B-EGLN2, BORCS6, AKAP10, CX3CL1, DBP, SEMA6C, IWS1, MRPS28, VCPKMT, UNC79, COQ10B, TMEM216, TMEM239,
SUGP1, RP11-51L5.7, ZNF728, B4GAT1, PDIA3P1, REEP1, HSPB6, KHDRBS3, CITED4, CEP295NL, ZNF821, EEF1AKMT1, MPV17L2, RSRP1, EFHB, ARTN, DEAF1, NOL3, PCDHGC4, AD000671.6, CCDC71, ANAPC15, GNPAT, RIN2, RDH11,
ZNF250, CSRNP2, EXTL1, CEP20, NIF3L1, THUMPD2, HAND2, RNF10, SH3BP5L, DIABLO, PARP16, CBR4, MKKS, ZNF707, LDB3, IFT43, C12orf57, ATRIP, ZNF566, MS4A6A, VASN, ASH2L, BPI, LIN7B, KRTAP19-4,
CEP170P1, TADA1, FAAP24, KLHDC8B, SLC22A3, APH1B, CCDC8, DPH1, EID2B, PHOSPHO2, WDR83, DAAM1, SAP30, CA5BP1, RAB3A, METTL18, CTD-2410N18.5, ATRAID, DUSP10, DUSP19, TAF6L, KLHL35, AC138969.4, NAP1L5, RP11-143N13.4,
USP51, KLHDC2, ANKRD34A, KLF15, CHRDL1, PRICKLE4, ZNF287, CTD-2579N5.4, SLC25A14, TMEM256-PLSCR3, ATP6V0CP2, CTD-2533K21.1, RP1-81D8.6, RP11-373F14.1, FAM90A21P, TAAR7P, RP6-166C19.22, TRAPPC2P7, H2ACP1, RP13-146A14.1, RP4-655L22.5, AP000457.2, KRTAP20-4, RP1-37N7.7, RP11-275O4.4,
RP11-397K18.1, RP11-510D21.2, RP11-528M18.3, RP5-824H1.1, RPS29P13, AB019438.66, AC004866.1, AC005042.1, AC005176.1, AC005176.3, AC006133.3, AC006499.9, AC007274.5, AC007322.5, AC008622.1, AC008641.1, AC009121.1, AC010154.2, AC010518.3, AC011380.1, AC012363.1, AC015818.6, AC016734.1, AC018902.1, AC022210.1
